Congenital Ectopic Pupil
Homo sapiens, Harmonizome dataset DisGeNET Gene-Disease Associations

Link: https://www.disgenet.org/browser/0/1/0/C1271219
Set type: disease
Association: gene-disease associations curated from genetic association studies
Measurement: genetic association by data aggregation from genome-wide association and other genetic association studies

Genes (13):
- FBN1 (fibrillin 1)
- PAX6 (paired box 6)
- ADAMTSL4 (ADAMTS like 4)
- FGFRL1 (fibroblast growth factor receptor like 1)
- FOXC1 (forkhead box C1)
- TBX2 (T-box transcription factor 2)
- CPLX1 (complexin 1)
- MAB21L2 (mab-21 like 2)
- ZEB2 (zinc finger E-box binding homeobox 2)
- NSD2 (nuclear receptor binding SET domain protein 2)
- CTBP1 (C-terminal binding protein 1)
- LETM1 (leucine zipper and EF-hand containing transmembrane protein 1)
- CPAMD8 (C3 and PZP like alpha-2-macroglobulin domain containing 8)
